# voltage-gated channel activity

Organism: Bos taurus
Source: Gene Ontology annotations
Aspect: molecular function
Evidence codes: IEA electronic annotation; ISS sequence or structural similarity

Enables the transmembrane transfer of a solute by a channel whose open state is dependent on the voltage across the membrane in which it is embedded.

Genes annotated directly (1):
- VDAC1 (voltage dependent anion channel 1): enables, ISS

Genes annotated directly: enables, IEA (6):
CALHM1, CALHM3, CALHM6, TMEM266, TPCN1, TPCN2

Further genes annotated to more specific terms (146):
HCN4 KCNH6 GRIN2A KCNQ4 KCNB1 CACNG4 CLCN5 KCNE5 TSPOAP1 LRRC38 KCNE3 CLCN2 SLC17A3 CACNG8 HCN2 KCNJ16 SNAP25 CACNB2 KCNK3 KCNK13 KCNE4 CACNA1A KCNG4 KCNG2 KCNJ3
CACNB3 KCNQ2 CACNA1C KCNJ8 KCNH4 CLCN6 KCNJ14 CLCN4 CACNG1 CACNA2D3 TMC4 KCNK5 CACHD1 KCNK7 SCN2B GRM7 KCNJ2 KCNA10 GRIN2D HCN3 KCNA7 KCNJ6 CACNA1G KCNS2 KCNS3
TMEM43 KCNH8 KCNE1 KCND2 KCNH2 KCNK16 CACNA2D1 KCND1 KCNN3 TMC2 KCNQ5 KCNJ5 KCNA4 TMC1 TMEM37 KCNH3 KCNJ10 TMEM87A GPHR CACNA1E OPRM1 KCNC1 KCNC4 CACNA1D KCNK9
KCNA3 KCNAB2 VDAC2 KCNB2 KCNH5 CACNB1 CLCNK PKD2 KCNF1 CNGA4 KCNQ3 KCNK12 KCNK10 KCNA2 KCNV1 KCNG1 KCNK4 HVCN1 KCNS1 GRIN2C KCNG3 CLCN1 CATSPER4 ANO1 CATSPER1
CACNG2 KCNT2 GRIN2B CACNA1B VDAC3 KCNK18 CACNA1I KCNV2 KCNAB1 LRRC26 KCNJ1 LRRC55 KCNQ1 KCNE2 GRIN3A KCNH1 CACNG5 SCN1A CACNG7 KCNJ11 KCNC2 KCNMA1 KCNJ15 KCNA1 KCNJ4
KCNA6 CACNB4 CATSPER2 KCNAB3 RYR1 HCN1 KCNH7 CACNA1F CATSPER3 NCS1 A0A3Q1MAH7 KCNJ13 GRIN3B KCNJ12 KCND3 KCNJ9 CACNA1S KCNC3 CACNG3 KCNA5 GRIN1

Identifier: GO:0022832
Parent terms: is a gated channel activity
Child terms with annotated genes: voltage-gated monoatomic ion channel activity (150)
